# cerebellum development (GO:0021549)

Organism: Rattus norvegicus
Source: miEAA, GO Annotations indirect mature

microRNAs (17):
rno-miR-1-3p, rno-miR-124-3p, rno-miR-132-3p, rno-miR-133a-3p, rno-miR-17-5p, rno-miR-181a-5p, rno-miR-181c-5p, rno-miR-190a-5p, rno-miR-30a-5p, rno-miR-30b-5p, rno-miR-30c-5p, rno-miR-320-3p, rno-miR-338-3p, rno-miR-34a-5p, rno-miR-378a-3p, rno-miR-383-5p, rno-miR-450a-5p
